# chemical compound accumulation: absent (1-phosphatidyl-1D-myo-inositol 3-phosphate)

Organism: Saccharomyces cerevisiae S288C
Source: Saccharomyces Genome Database phenotype annotations

Genes whose perturbation gives this phenotype (1):
- VPS34 (phosphatidylinositol 3-kinase VPS34): null, classical genetics PMID:8385367

Parent terms: is a chemical compound accumulation: absent
